18537972-TableS2
Homo sapiens, Harmonizome dataset GeneSigDB Published Gene Signatures

Study: PMID:18537972
Link: http://genesigdb.org/genesigdb/signaturedetail.jsp?signatureId=18537972-TableS2
Set type: PubMedID
Association: gene-PubMedID associations by PubMedID of publication reporting gene signature
Measurement: association by data aggregation

Genes (993):
PGK1, KPTN, RND1, PIGO, ATRNL1, ALG13, TLE2, FANCA, PLXNA3, KIR2DS4, STK38, PAFAH2, SECTM1, CNPY3, CDY1, ABCD1P2, PSMB2, PIK3R2, DNMT3A, SATB2, CTNS, TRIO, NIPBL, ZSCAN18, AIP,
MTARC1, USP1, DZIP3, DEPDC1, GLG1, RNF103, OVOL1, AAMDC, ENGASE, KAT6A, PIP5K1B, PDCD6, DMWD, FGF17, GRM4, IL33R, H2BC11, ARID4B, C7orf25, ARHGEF7, EXTL3, SNW1, GRM5, PMS2CL, IKZF2,
PRKG1, SLC35G2, CD1C, BACE1, PTGDS, PEX10, REL, LY75, RARG, RASSF1, CNGB1, SNX3, CUL9, BUD31, SLC12A7, RBM4, PECAM1, TGS1, MAOA, EDN2, ERCC3, SLC7A8, UBE2I, FASTKD1, SMARCA4,
RUBCNL, XPNPEP2, FXYD7, FBP2, AKAP4, SMAD5, HBP1, MED14, SETD3, AUTS2, CIRBP, PRR14, IPO13, APLP2, MLXIP, TCP10L, LIPT1, CSRP1, ZNF23, ZNF749, LDHC, ITGA3, ITGA2, VPS35L, CNPY2,
FCER2, PCGF1, GAL3ST4, COPZ2, MAN2A1, COL13A1, CARD10, IMPG1, NRXN1, RFXAP, NET1, WIZ, ARHGEF38, NOD1, TRIM5, KBTBD11, RAB15, PDYN, IGSF9B, RREB1, GLO1, ATP8A1, DES, FEV, SHH,
SSX4B, ATP5ME, HNRNPR, HOXB6, RRN3, COLEC12, CYP2A7, BRINP1, SLC9D1, TMEM204, CYP2F2P, NREP, CA4, CAPRIN1, IRF8, EXOC3, MIR671, LRRFIP2, RRAD, SCNN1A, NSF, TTC9, SEL1L, TBPL1, SLC35D2,
HECTD4, TENM1, TMEM164, CTSK, SEMA5A, ELF3, CERK, COL4A6, ADA2, LUC7L3, SKIL, TBC1D2B, NCBP1, KDM6B, CFLAR, CELF3, KIAA0408, TBCD, LILRP2, CYP3A7, IGF1R, OCLN, TRPM3, ACSL3, RFC2,
CMAHP, CTBP2, IFNAR2, SKAP1, NEBL, LOX, NDUFA5, TSSK2, CD7, ZHX2, SLC46A3, C1QTNF3, ALPL, PPIP5K1, RNF24, SEC24A, DLAT, FCHO1, CYBRD1, SUGP2, MAGEA12, PMAIP1, TFAP2A, ANTXR1, TNK2,
UCKL1, APBB2, PBXIP1, HLCS, NR6A1, CPD, HEMK1, EIF4G2, DGCR2, VBP1, DECR2, HNRNPCL1, IQCE, PTP4A1, PTOV1, BNIP1, PML, CLEC11A, MAPK11, CXCR4, LARP6, PDE4C, CACFD1, DELEC1, L3MBTL1,
CAV1, INPPL1, VIPR2, ACACB, HIGD1A, IK, SENP7, MYB, SOHLH2, EFCAB13, CEACAM7, CXCR3, GLUD2, CBX6, ZSCAN12, CHRNA10, PARP2, CD302, PSCA, TOR1B, SNAPC4, HSF1, FRZB, NACC2, GABRB2,
ANAPC13, KLRK1, TERT, ACO1, KCNQ3, INTS15, SERPINF1, PSMC1, ITGB4, MFAP5, NPPB, SEMA3B, ELK3, PGAP1, TRIM14, CELSR3, TRPC3, JAK3, C11orf71, ECE2, GAS2, GSTM5, TSPAN9, HNF4A, FASTK,
GRK2, MYLIP, MED13L, HOMER3, RFPL1S, ITPKC, RBP1, IRAK4, ABCD3, PLS1, ACP1, TRIB2, TSC22D4, FAM89B, AASS, RNGTT, SPECC1L, SH2D2A, MIA2, COL3A1, PKN1, ZNF236, BICRAL, SLC25A14, SEC62,
POU2F2, GABRA4, DEAF1, ZNF45, MCAM, CORO1B, SCEL, DOC2A, PRRC2B, NFATC1, OS9, ARHGDIG, BOK, UBE2D2, MUC3A, SNAP25, LDB1, TRAK2, ILKAP, NOVA1, PPP3CC, ARHGEF26, TMPRSS15, PTPRA, PTGS1,
ADAM10, ZBTB7A, MUC4, FGL2, RAB22A, AGA, MOGAT2, MTX2, GDAP2, RBBP6, HOXA4, ACP6, PLOD1, BCHE, FLT3, ABCC8, PIP5K1C, PRKCA, COX5B, INPP5K, PDSS1, KIR3DS1, TSLIG3A, PPCDC, TOR1AIP1,
CDCA4, TMCC2, HSD17B6, SMUG1, PSG2, ARHGEF2, TFAM, FBN1, FZD7, CD163, CELA3A, ZNF451, HSPE1, BATF3, THG1L, PTCRA, ARL4D, SUMO3, KDM4B, TMEM87A, DCAF15, RABEP2, QKI, AMELY, NCAPH,
HADHAP1, HCFC1R1, SMC3, PVR, NEURL1, FZR1, SPTB, P2RY6, SPATA1, MCFD2, LPCAT4, ABCC9, TM9SF4, FGF12, ING1, CDKN1C, FES, KDELR2, NTRK2, SMARCB1, ATG13, KLC1, CUX1, TACR1, H6PD,
FBXL4, MARCO, ITGB7, SLC16A3, ESD, NCR2, TMEM254, TMPRSS5, MTMR7, CLIC4, THOC5, STATH, PLA2G1B, TASL, CENPF, JCHAIN, MZF1, PCDHGC3, HSD17B1, TRIM9, SLC22A17, ILRUN, MYO1D, ZNF623, TAPT1,
FNDC3B, KPNA1, ANKS1B, ESRP2, LRFN3, DACH1, INPP5B, EDEM2, ATXN7L1, RPS3, KRT24, TARDBP, CFD, CACNG2, CRYAB, EDF1, ZNF423, NOX4, SKP2, TTC33, PCDHA5, DCC, CCL27, OSBPL3, GNB5,
DOCK6, DNAJC4, MB, ADAMTS9, ZFP36L2, ACAT2, CALD1, MACF1, IFT27, POLD1, RXRB, GRIA2, GLCE, UCP1, ZSWIM8, MASP1, C6orf120, MYT1, PCBP1, TLL2, IGHM, ARHGAP11A, CCNJL, SETD4, HDDC2,
CNTN6, PTPN2, CPA2, GLI1, RRAS2, FAT1, EGR4, MYBPH, MYBL1, SLC35H1, KLK9, ATF7IP, SRRT, NR3C1, PLPP1, RADX, SPTAN1, LRCH1, USF2, PRRX2, CYP2A6, DIPK1A, HLA-G, ZEB1, TIAM2,
RUFY3, FBXW2, FUBP1, CNIH3, GPR173, CCR3, TOP2A, MTMR4, SUMO1, CCR9, RGS12, CAMKMT, PHF2, MVB12B, EGLN1, ELP1, CCT8, AAK1, ZFPL1, CD28, SMPD2, DAZAP2, DVL1, IGFBP5, FAM120C,
FRMD4A, FER, VTCN1, PFDN2, MT1A, DOP1B, UTP25, COL2A1, HDAC4, HOXA7, VAMP2, RABGAP1, EPN1, ARHGEF4, SPRR1A, OPN3, RNF115, TRIM27, SAPCD1, KLK2, CROCC, MUC1, THAP9, KCNJ8, YOD1,
CD86, NPHS2, SCAF11, GTF2A1L, SORL1, PRSS3, CFB, AHI1, MAPKAP1, PLEKHH3, MRPL13, HAAO, TIMM17A, TGFB2, SHFL, DCT, MEAK7, MAPK8IP3, GGA2, CA7, MRPS30, CAMSAP1, EPPIN, TSC2, ATG9A,
ZDHHC3, GRN, THAP4, BMP6, MLANA, UNC5B, SCAND1, ZNF180, PLPBP, PALMD, CSPP1, TSEN34, EXOG, MR1, KCNH4, SERTAD2, FNBP1, POP4, CDC42BPA, TSBP1, BFAR, FRAS1, CRISP1, MAK, TAGLN3,
ATN1, MYOD1, DMPK, SPSB3, S1PR5, NTRK3, PC, PDE8B, ZNF787, BCR, EGF, WNT2B, ELL2, WDR45B, AFAP1, CYBC1, LMTK2, DUS4L, DAPK3, INA, CDC27, SPRR2G, MIOS, CYP7A1, PGA5,
KIF20A, DDX28, PCDHA9, GPRC5B, FOXP3, DUSP3, SAP18, TLX1, MYCL, GRK6, YEATS4, ITGB1, JMJD6, RMND5B, ZMYND10, OCRL, IGKV1-37, MANBA, SLC2A2, BCAS1, HACD3, ZFYVE26, CHD3, TNFRSF21, TECPR2,
GFI1, NDST3, TLR3, PAGR1, MACROH2A1, HFE, LDOC1, TBC1D5, RBM7, PIGH, CXCL11, PLCG1, SPHK2, MYCLP1, CSH1, PTCH1, ZNF391, TRIP6, MTRF1L, BCAS3, IL2, ABCA3, WARS1, CHAD, NGB,
NFIX, ATP1B2, GALNT14, KIF5C, PTN, SELENOP, MAU2, EVA1B, PHTF1, DCUN1D1, ATP12A, CNKSR1, CIZ1, PAK5, SOX13, OXCT1, NAA10, COL1A2, DDX52, PDGFC, METTL22, PUM2, ZNF407, OSBPL1A, IFIT5,
HSD17B3, ZMYND8, PDS5A, SSR2, THOC2, NEB, C6, NPY1R, SCRN3, PTHLH, SLC4A5, NBPF20, RACGAP1, ADGRL2, LPAL2, GOLGB1, BCKDK, SPDL1, LRP6, KRABD4, TREML2, EDNRB, HGF, NCOR1, PI4KB,
TSPAN1, KIF13A, CCDC40, ATP10D, INVS, TBC1D13, TARS2, EPOR, SEPTIN8, ATP5MC3, PHF20, EVI5, MCM3AP, GAP43, QTGAL, MMP23B, ESYT1, DNM1, RAB27A, BMP2K, SKP1, TSKS, RAP1GDS1, TWF2, DAPK2,
HOXB13, GREB1, MADD, YIPF6, C11orf24, PTPRD, PPFIBP1, DIAPH2, RNF10, XKR8, PACRG, H2AP, ST14, CCDC30, NIPA2, TTC38, TMEM14B, BMS1, MS4A4A, LMNA, NUP210, LAMA4, PARL, FOXO3, LBP,
SUB1, SRSF7, ARHGEF9, PDE4A, APTX, GPR21, IRX5, PRDX3, ASCL1, DYNC2LI1, TASOR2, PHF20L1, KCNQ4, AP4S1, SLC48A1, COX7A2P2, FGFR2, ZFYVE9, LYVE1, ACHE, GYPE, POMGNT1, GRM1, KCNA6, GRAMD4,
FTL, COMMD10, WT1-AS, RAB11FIP2, DISC1, WDFY3, FGF20, CPSF6, ATPAF2, PLCB1, SLC35G6, PIGK, TBCC, HLA-F, OR11A1, RNU1-1, FXYD5, PTPN4, SQLE, RTL8A, CTNND1, HLA-C, GTPBP4, MELK, BMP8B,
RALGAPB, TMEM120B, TFEB, ADCY8, SUCLG1, CEL, GART, DBP, GJB3, TCF4, ANXA2P3, CDX1, BTG1, ZNF219, DNAJB12, MDM2, GRP, YWHAH-AS1, PFKFB4, HHEX, AMPD1, TRAPPC12, PPM1F, CTDP1, SIK3,
ZNF286A, BRD2, CD37, USP14, TMED9, RB1CC1, KPNB1, ATRX, SNCAIP, RABAC1, CTH, TBCB, PNLIPRP1, HAL, PHKB, RBM19, MTAP, HMGCS1, HMX1, CAT, SMARCD1, MMRN1, POMT1, KIF20B, MRPL15,
NSUN5, HLA-J, ELOVL6, ANKMY1, WSCD1, SSX2IP, AFF4, NDST4, ABCB1, HLA-DQA1, RPS6KA6, CTAGE11P, ZNF592, KLHL5, VRK3, RIOX1, ZMYM2, GLT8D2, LEPROT, TASOR, TOP1, CD8B, MYOF, RAB32, STAT3,
ETV2, CCND1, MED27, HTR4, KCNJ10, SGSM2, CDK6, FBXL2, RNF39, HOXA5, VIP, SLBP, CREB3, USP9X, PLD1, RAB35, RAB14, HPN, S100B, GNG7, IBTK, MT2A, LAT, METTL5, NUP88,
OAS1, TSPAN6, SSTR3, PIK3R1, SERGEF, CNPPD1, BRAP, SLC35E3, GULP1, PIK3IP1, FCN3, SLC38A12, TRBV5-2, SEMA4G, SHCBP1L, COL4A5, NAP1L2, CCL5, HLA-A, MS4A6A, C8G, GASK1B, MNAT1, SOCS7, LMAN2L,
UGT2A1, SOCS1, AMBP, CYP39A1, SYN3, DBNDD2, KLHL29, DESI1, ARL14, CRTC1, NRP1, TNP2, ATAD2B, FAM53B, CYP1A1, ASAH1, AGO1, ACTR6, PAWR, CFAP410, VCY, TNIK, SLC12A2, UBE3A, ARFGEF1,
PDE7B, DZIP1, EXO1, OAT, BFSP2, A1CF, IFNA17, STAT4, CCK, CDK2, ZNF696, NRF1, ATP13A1, CTSC, MINK1, GPR107, ERG, TAF6
